# swelife all 20190305 exclp4 40hits

Organism: Homo sapiens
Source: Enrichr library Enrichr Users Contributed Lists 2020
Set type: gene lists contributed by users
Resource: https://maayanlab.cloud/Enrichr

Genes (38):
- UBA6 (ubiquitin like modifier activating enzyme 6)
- TRIR (telomerase RNA component interacting RNase)
- TUBB1 (tubulin beta 1 class VI)
- CSK (C-terminal Src kinase)
- RAB3GAP2 (RAB3 GTPase activating non-catalytic protein subunit 2)
- DNPEP (aspartyl aminopeptidase)
- SRP9 (signal recognition particle 9)
- SNW1 (SNW domain containing 1)
- PCBP2 (poly(rC) binding protein 2)
- TUBB (tubulin beta class I)
- SKAP1 (src kinase associated phosphoprotein 1)
- MPO (myeloperoxidase)
- P4HB (prolyl 4-hydroxylase subunit beta)
- SRPRA (SRP receptor subunit alpha)
- RPS6 (ribosomal protein S6)
- RPL23A (ribosomal protein L23a)
- FAM107B (family with sequence similarity 107 member B)
- PTGES3 (prostaglandin E synthase 3)
- RPS28 (ribosomal protein S28)
- PURA (purine rich element binding protein A)
- THOC1 (THO complex subunit 1)
- DCK (deoxycytidine kinase)
- LIMS1 (LIM zinc finger domain containing 1)
- SELL (selectin L)
- ENO1 (enolase 1)
- TARDBP (TAR DNA binding protein)
- ERH (ERH mRNA splicing and mitosis factor)
- TBC1D13 (TBC1 domain family member 13)
- MCM6 (minichromosome maintenance complex component 6)
- ARHGEF2 (Rho/Rac guanine nucleotide exchange factor 2)
- TPR (translocated promoter region, nuclear basket protein)
- PDIA4 (protein disulfide isomerase family A member 4)
- OSBPL8 (oxysterol binding protein like 8)
- SERPINB8 (serpin family B member 8)
- GPHN (gephyrin)
- BICD2 (BICD cargo adaptor 2)
- NCF4 (neutrophil cytosolic factor 4)
- PRDX3 (peroxiredoxin 3)
